Organism: Sus scrofa
Source: Gene Ontology annotations
Aspect: biological process
Evidence codes: IBA biological aspect of ancestor; IEA electronic annotation; ISS sequence or structural similarity

Genes annotated directly (5):
- GPHN (gephyrin): involved in, IEA
- MOCOS (molybdenum cofactor sulfurase): involved in, IEA
- MOCS1 (molybdenum cofactor synthesis 1): involved in, IEA; IBA
- MOCS2 (molybdenum cofactor synthesis 2): involved in, IEA
- MOCS3 (molybdenum cofactor synthesis 3): involved in, ISS; IEA

GO term: Mo-molybdopterin cofactor biosynthetic process
The chemical reactions and pathways resulting in the formation of the Mo-molybdopterin cofactor, essential for the catalytic activity of some enzymes. The cofactor consists of a mononuclear molybdenum (Mo) ion coordinated by one or two molybdopterin ligands.
Identifier: GO:0006777
Synonyms: Mo-molybdopterin cofactor anabolism; Mo-molybdopterin cofactor biosynthesis; Mo-molybdopterin cofactor formation; Mo-molybdopterin cofactor synthesis; Moco biosynthesis; Moco biosynthetic process
Parent terms: is a Mo-molybdopterin cofactor metabolic process; is a molybdopterin cofactor biosynthetic process
